Posterior cerebral artery stenosis
Homo sapiens, Human Phenotype Ontology gene annotations

Narrowing or constriction of the inner surface (lumen) of the posterior cerebral artery.

Identifier: HP:0012495
Parent terms: is a Cerebral artery stenosis

Genes with this phenotype in their diseases (3):
- ANO1 (anoctamin 1): moyamoya disease 7 (OMIM:620687)
- MYH11 (myosin heavy chain 11): aortic aneurysm, familial thoracic 4 (OMIM:132900, 1/1)
- NOS3 (nitric oxide synthase 3): Moyamoya Disease 8 (OMIM:621469, 2/2)
